NEURAL TUBE DEFECTS, SUSCEPTIBILITY TO
Homo sapiens, DisGeNET, curated associations

UMLS: C3891448
Class: Finding

Associated genes (8):
- VANGL1 (VANGL planar cell polarity protein 1): score 0.60; GENOMICS_ENGLAND, UNIPROT; 2 papers
- TBXT (T-box transcription factor T): score 0.40; UNIPROT; 2 papers
- CELSR1 (cadherin EGF LAG seven-pass G-type receptor 1): score 0.40; UNIPROT; 1 papers
- PARD3 (par-3 family cell polarity regulator): score 0.40; UNIPROT; 1 papers
- VANGL2 (VANGL planar cell polarity protein 2): score 0.40; UNIPROT; 1 papers
- FUZ (fuzzy planar cell polarity protein): score 0.40; GENOMICS_ENGLAND; 0 papers
- SCRIB (scribble planar cell polarity protein): score 0.30; UNIPROT; 1 papers
- DACT1 (dishevelled binding antagonist of beta catenin 1): score 0.30; UNIPROT; 1 papers
